MP_ABNORMAL_CIRCULATING_APOLIPOPROTEIN_LEVEL
Mus musculus, MSigDB 2026.2.Mm, Mammalian Phenotype Ontology

anomaly in the amount in the blood of a protein that is frequently a component of a lipoprotein complex

Exact source: MP:0010332

Members (6):
- Ces1g (carboxylesterase 1G)
- Osbpl8 (oxysterol binding protein-like 8)
- Bpnt1 (3'(2'), 5'-bisphosphate nucleotidase 1)
- Apob (apolipoprotein B)
- Tm6sf2 (transmembrane 6 superfamily member 2)
- Ilrun (inflammation and lipid regulator with UBA-like and NBR1-like domains)
